SRPK3 (SRSF protein kinase 3)
Homo sapiens, KEA3, STRING.bind library

Content: physical partners from STRING

Interacting proteins (50):
- BRIX1 (biogenesis of ribosomes BRX1)
- CCDC137 (coiled-coil domain containing 137)
- CCDC86 (coiled-coil domain containing 86)
- DDX21 (DExD-box helicase 21)
- DDX54 (DEAD-box helicase 54)
- DHX15 (DEAH-box helicase 15)
- DHX9 (DExH-box helicase 9)
- EBNA1BP2 (EBNA1 binding protein 2)
- EXOSC1 (exosome component 1)
- EXOSC5 (exosome component 5)
- FTSJ3 (FtsJ RNA 2'-O-methyltransferase 3)
- GAR1 (GAR1 ribonucleoprotein)
- GNL3 (G protein nucleolar 3)
- HNRNPM (heterogeneous nuclear ribonucleoprotein M)
- HNRNPR (heterogeneous nuclear ribonucleoprotein R)
- KRR1 (KRR1 small subunit processome component)
- LBX1 (ladybird homeobox 1)
- LLPH (LLP homolog, long-term synaptic facilitation factor)
- LUC7L (LUC7 like)
- MYBBP1A (MYB binding protein 1a)
- NOC3L (NOC3 like DNA replication regulator)
- NOP10 (NOP10 ribonucleoprotein)
- NOP56 (NOP56 ribonucleoprotein)
- NUCLEOLIN (nucleolin multifunctional protein)
- PDCD11 (programmed cell death 11)
- PHF5A (PHD finger protein 5A)
- PRKRA (protein activator of interferon induced protein kinase EIF2AK2)
- PRP4K (pre-mRNA processing factor kinase PRP4K)
- RBM34 (RNA binding motif protein 34)
- RBM39 (RNA binding motif protein 39)
- RBMX (RNA binding motif protein X-linked)
- RRP15 (ribosomal RNA processing 15 homolog)
- RRP1B (ribosomal RNA processing 1B)
- RSL1D1 (ribosomal L1 domain containing 1)
- SF3B4 (splicing factor 3b subunit 4)
- SF3B5 (splicing factor 3b subunit 5)
- SNRNP70 (small nuclear ribonucleoprotein U1 subunit 70)
- SNRPB (small nuclear ribonucleoprotein polypeptides B and B1)
- SNRPD1 (small nuclear ribonucleoprotein D1 polypeptide)
- SNU13 (small nuclear ribonucleoprotein 13)
- SON (SON DNA and RNA binding protein)
- SRPK1 (SRSF protein kinase 1)
- SRRM2 (serine/arginine repetitive matrix 2)
- SRSF1 (serine and arginine rich splicing factor 1)
- SRSF3 (serine and arginine rich splicing factor 3)
- SRSF4 (serine and arginine rich splicing factor 4)
- SRSF6 (serine and arginine rich splicing factor 6)
- STAU1 (staufen double-stranded RNA binding protein 1)
- U2AF1 (U2 small nuclear RNA auxiliary factor 1)
- YBX3 (Y-box binding protein 3)
